Pseudoalteromonas sp.: curated Gene Ontology annotations
Source: UniProt-GOA
Evidence codes: IDA direct assay

lambda-carrageenase activity (molecular function, GO:0033957)
- cglA (Lambda-carrageenase): enables, IDA PMID:16926183

extracellular region (cellular component, GO:0005576)
- cglA: located in, IDA PMID:16926183

polysaccharide catabolic process (biological process, GO:0000272)
- cglA: involved in, IDA PMID:16926183
